hydrogen peroxide catabolic process
Homo sapiens, Gene Ontology annotations

The chemical reactions and pathways resulting in the breakdown of hydrogen peroxide (H2O2).

Identifier: GO:0042744
Synonyms: H2O2 catabolic process; hydrogen peroxide breakdown; hydrogen peroxide catabolism; hydrogen peroxide degradation
Parent terms: is a catabolic process; is a hydrogen peroxide metabolic process
Aspect: biological process
Evidence codes: IBA biological aspect of ancestor; IDA direct assay; IEA electronic annotation; IMP mutant phenotype; ISS sequence or structural similarity; TAS traceable author statement

Genes annotated directly (15):
- MPO (myeloperoxidase): acts upstream of or within, IDA PMID:11907569 | involved in, IDA PMID:10772654; IEA
- APOA4 (apolipoprotein A4): involved in, IDA PMID:16945374
- GPX1 (glutathione peroxidase 1): involved in, IDA PMID:15203190; IBA
- PRDX5 (peroxiredoxin 5): involved in, IDA PMID:10514471; IBA
- PXDN (peroxidasin): involved in, IDA PMID:18929642
- HBA1 (hemoglobin subunit alpha 1): involved in, IDA PMID:19740759
- HBB (hemoglobin subunit beta): involved in, IDA PMID:19740759
- PRDX3 (peroxiredoxin 3): acts upstream of or within, IDA PMID:7733872 | involved in, IMP PMID:18195003; IBA
- GPX3 (glutathione peroxidase 3): involved in, TAS PMID:2491950; IBA
- PRDX6 (peroxiredoxin 6): involved in, IEA
- CAT (catalase): involved in, IDA PMID:18379038; IEA; IBA
- PRDX2 (peroxiredoxin 2): involved in, TAS PMID:18606987; IBA
- PRDX4 (peroxiredoxin 4): involved in, IBA
- PRDX1 (peroxiredoxin 1): acts upstream of or within, IDA PMID:11986303 | involved in, IDA PMID:18606987; IBA
- PXDNL (peroxidasin like): involved in, ISS

Complexes and other annotated entities (1):
- Catalase complex: involved in, IDA PMID:18379038
